# pde5a

Organism: Homo sapiens
Source: Harmonizome dataset GeneRIF Biological Term Annotations
Set type: biological term
Association: gene-biological term associations from literature-supported statements describing functions of genes
Measurement: association by literature curation

phosphodiesterase 5A, cGMP-specific. This gene encodes a cGMP-binding, cGMP-specific phosphodiesterase, a member of the cyclic nucleotide phosphodiesterase family. This phosphodiesterase specifically hydrolyzes cGMP to 5'-GMP. It is involved in the regulation of intracellular concentrations of cyclic nucleotides and is important for smooth muscle relaxation in the cardiovascular system. Alternative splicing of this gene results in three transcript variants encoding distinct isoforms. [provided by RefSeq, Jul 2008] (NCBI Entrez Gene Database, 8654)

Genes (3):
- BRAF (B-Raf proto-oncogene, serine/threonine kinase)
- NOS3 (nitric oxide synthase 3)
- PDE5A (phosphodiesterase 5A)
